Organism: Mus musculus
Source: miEAA, miRPathDB WikiPathways mature

microRNAs (9):
mmu-miR-10a-3p, mmu-miR-126a-3p, mmu-miR-135a-2-3p, mmu-miR-143-3p, mmu-miR-155-5p, mmu-miR-34a-3p, mmu-miR-5100, mmu-miR-5130, mmu-miR-7a-5p

microRNA set: IL-2 Signaling Pathway
